Set: histidine
Organism: Homo sapiens
Source: Harmonizome dataset Phosphosite Textmining Biological Term Annotations
Set type: biological term
Association: protein-biological term associations by occurrence of biological term in abstracts of publications describing phosphosite on protein
Measurement: association by text-mining

Genes (52):
- PDLIM4 (PDZ and LIM domain 4)
- NME2 (NME/NM23 nucleoside diphosphate kinase 2)
- PLD1 (phospholipase D1)
- AR (androgen receptor)
- PRKCA (protein kinase C alpha)
- HTN1 (histatin 1)
- KSR1 (kinase suppressor of ras 1)
- BCKDHA (branched chain keto acid dehydrogenase E1 subunit alpha)
- SYN2 (synapsin II)
- CDCP1 (CUB domain containing protein 1)
- TTK (TTK protein kinase)
- TAGLN (transgelin)
- ACLY (ATP citrate lyase)
- SELP (selectin P)
- NME1 (NME/NM23 nucleoside diphosphate kinase 1)
- HNRNPD (heterogeneous nuclear ribonucleoprotein D)
- GSK3B (glycogen synthase kinase 3 beta)
- PRKACA (protein kinase cAMP-activated catalytic subunit alpha)
- KCNH2 (potassium voltage-gated channel subfamily H member 2)
- CAMK2A (calcium/calmodulin dependent protein kinase II alpha)
- GHR (growth hormone receptor)
- LPO (lactoperoxidase)
- CDC25A (cell division cycle 25A)
- AKT1 (AKT serine/threonine kinase 1)
- MAPK1 (mitogen-activated protein kinase 1)
- PRKD1 (protein kinase D1)
- SLC1A2 (solute carrier family 1 member 2)
- MAPK3 (mitogen-activated protein kinase 3)
- DMTN (dematin actin binding protein)
- MYLK2 (myosin light chain kinase 2)
- GNB1 (G protein subunit beta 1)
- EIF2B5 (eukaryotic translation initiation factor 2B subunit epsilon)
- BCKDK (branched chain keto acid dehydrogenase kinase)
- SRF (serum response factor)
- CAD (carbamoyl-phosphate synthetase 2, aspartate transcarbamylase, and dihydroorotase)
- PI4KB (phosphatidylinositol 4-kinase beta)
- KCNE3 (potassium voltage-gated channel subfamily E regulatory subunit 3)
- G3BP1 (G3BP stress granule assembly factor 1)
- G6PC1 (glucose-6-phosphatase catalytic subunit 1)
- FOXO4 (forkhead box O4)
- PASK (PAS domain containing serine/threonine kinase)
- BPGM (bisphosphoglycerate mutase)
- EIF2S1 (eukaryotic translation initiation factor 2 subunit alpha)
- GCK (glucokinase)
- ALDOC (aldolase, fructose-bisphosphate C)
- FHIT (fragile histidine triad diadenosine triphosphatase)
- FOXO1 (forkhead box O1)
- KCNN4 (potassium calcium-activated channel subfamily N member 4)
- DYNLL1 (dynein light chain LC8-type 1)
- IGF1R (insulin like growth factor 1 receptor)
- PGAM1 (phosphoglycerate mutase 1)
- MARK3 (microtubule affinity regulating kinase 3)
